diadenosine hexaphosphate catabolic process
Saccharomyces cerevisiae S288C, Gene Ontology annotations

The chemical reactions and pathways resulting in the breakdown of diadenosine hexaphosphate.

Identifier: GO:1901909
Synonyms: diadenosine hexaphosphate catabolism; diadenosyl hexaphosphate breakdown; diadenosyl hexaphosphate catabolic process; diadenosyl hexaphosphate catabolism; diadenosyl hexaphosphate degradation
Parent terms: is a diadenosine polyphosphate catabolic process
Aspect: biological process
Evidence codes: IBA biological aspect of ancestor

Genes annotated directly (1):
- DDP1 (polyphosphatase DDP1): involved in, IBA
